# Diethyl fumarate

Organism: Homo sapiens
Source: DSigDB
Evidence: PubChem bioassay activity

Targets (1):
- NFE2L2 (NFE2 like bZIP transcription factor 2): Ratio Potency (uM) 13.6854 uM
